Organism: Mus musculus (genes given as human orthologs)
Source: Harmonizome dataset BioGPS Mouse Cell Type and Tissue Gene Expression Profiles
Set type: cell type or tissue
Association: gene-cell type or tissue associations by differential expression of gene across cell types and tissues
Measurement: gene expression by microarray

High expression (670):
TNXB, CLCA2, CD209, SKA1, LCE5A, GRHL1, ANAPC5, SCARA5, FLG2, POU3F1, FGF18, DMKN, MAJIN, DNAJC18, KRT15, WNT3, ALOX12P2, KRT5, CLEC4M, NEU2, ANXA8, FBXO8, CCL27, CCL8, ANO9,
OR8H2, MMP3, COL17A1, SHISAL2B, NDOR1, CDK7, PGLYRP4, KLK7, SLCO3A1, KRT80, LIPN, NPLOC4, SOSTDC1, SBSN, ABCA12, SLC71A2, ITPRID2, MBOAT2, KANK1, BTC, SERPINB2, OTOL1, ADAMTS3, EFS, CAMSAP3,
NDEL1, ITPR3, UQCRQ, IRF6, OTUD1, KRT23, CLEC10A, ANTXR1, NOD1, THSD1, SYNE2, IL1R2, CPZ, KRT17, TGM5, TCHHL1, PADI3, KRT82, OR6F1, IL20RB, IL20RA, C5orf46, PLEKHN1, KRTAP12-1, ZNF804B,
CFAP57, KRTAP5-4, IL1A, SCEL, PTGS1, BPIFC, CALHM4, KRTAP16-1, HIPK4, AMPD1, MRGPRX1, KRTAP5-5, ADTRP, MYBPC2, HAL, CASQ1, KRTAP15-1, KRTDAP, KRTAP10-7, ESYT3, ADGRF4, SERPINB5, SERPINB7, POF1B, AWAT2,
ADGRD1, KRTAP24-1, CHAT, TMEM45A, TNK1, KRTAP5-2, ABCA9, KRT26, MYLK2, OR1Q1, MSTN, EGR2, COL5A3, MC5R, OPRK1, SNX4, TNS4, TNFRSF1A, IL1RN, RNASE2, DCT, DPT, PTPRF, EMP2, IVL,
HBP1, ADGRA3, TMEM154, CILP, RORA, OR4C46, ACP7, GLTP, IL34, HS3ST6, WNT2B, RHBDL3, LIPT2, PSAPL1, CLDN1, CLDN23, TP63, ELOVL1, MARK4, SLITRK6, PAQR7, COL14A1, AHR, IGFBP3, PRPH2,
CXCL14, SH3D19, ELN, TACSTD2, RMI2, PERP, TUFT1, ASIP, SLC25A19, DHCR24, ELOVL4, IRX5, KRT79, MYH4, TIPE3, DSG1, GATA3, KRTAP8-1, GPRC5D, GNB3, VSIG8, KRTAP7-1, KRT14, FAM89A, HR,
RARRES1, S100A3, KRTAP6-3, KRT71, KPLCE, KRTAP6-2, NLRP10, PNPLA5, SLC46A2, CKM, DGAT2L6, KRT25, KRT27, KRTAP21-1, AWAT1, SLAMF9, OR10H1, EPHX3, CASP14, KRTAP6-1, PDGFRL, KPRP, SUSD2, KRT1, FNDC9,
PLA2G2F, KRTAP26-1, EPGN, DSC3, ACTN3, IL36R, APOBEC2, KLK5, SERPINB8, ATP2A1, GPR141, GUCY2GP, MYL11, HTR3B, TMEM79, CNPY1, CEACAM19, CSTA, HMCN1, SPINK5, PRICKLE3, NHLH1, PKN3, COL7A1, SFN,
TGM6, LACC1, KCTD12, ELOVL6, HSPA1B, LHX6, ACTA1, PTPN21, MYOZ1, DNAAF19, COL15A1, ASB2, AFDN, NRARP, DUSP22, FBN1, DST, PCOLCE2, SH3PXD2A, RCAN1, MICU2, TRIM67, PVALB, TMOD4, TMEM109,
ORM1, FRMD6, CD34, SDC1, ADGRL2, SPRR1A, FA2H, NOTCH3, LDAH, GLT8D2, RAB13, LY6G6C, INSIG2, TNNT3, EPPK1, KRT34, VWA2, AREG, GPR87, NXN, KRT35, LOC646862, PRR9, KRTAP13-1, DSC1,
KRT31, KRTAP4-9, KRTAP4-8, KRTAP4-7, TMEM114, IL13, GJB4, FCGBP, LORICRIN, KRT24, LYPD3, CAPNS2, PKP3, PKP1, CTRL, GAN, CELA3A, FLG, KLHL30, KRT33A, RNF39, PPP1R14D, OVOL1, CDSN, MMP27,
CHIT1, IL31RA, LRRC15, KRTAP3-2, KRTAP3-3, PANX3, EPS8L1, MYO18B, LAMA3, KRTAP1-3, MYPN, NIPAL4, AVPR1A, KRTAP2-4, TRIM29, SMTNL1, ANXA9, CALML5, TPRG1, MYF6, SDR9C7, MOXD1, GAL3ST4, KLK10, KRT86,
S100A14, PSORS1C2, RHBG, SDR16C5, CPS1, SLC27A4, DUOX1, ANKRD35, TNNC2, LHPP, NKX2-2, MYADML2, ABCA5, MEGF11, ABHD5, C7orf25, KRT28, SGPP1, COL1A2, DOLPP1, NPC1L1, SYT12, ADAMTSL4, PRSS2, ARL13B,
CD163, DCDC2, SLC6A14, TNNI2, MYL1, LYRM1, PPP1R14C, PCDH7, RAB7B, PTGER1, HOXA5, FOLR2, TGFBI, NAPG, S100A16, ARRDC3, KRTAP3-1, MRC1, ADAM7, DSP, SMTNL2, LYPD5, RETSAT, C4B, HSPB1,
UBQLN3, HTRA3, RAB10, PNLIP, APOC1, DAPL1, AHNAK, CARD10, PYGM, MMP10, OSBPL5, S1PR5, TRIP11, PRX, GPR132, TLCD3A, GPIHBP1, EFNA5, SOX21, NFAT5, HSPB6, RARG, ZFP3, LGALS7, SPTSSA,
LMNA, SQLE, ITIH1, BCL6, MAPKAPK3, PTPN13, IRX2, LY6G6E, CDC42BPG, CD244, MGME1, TRPM4, KLC3, PLA2G3, SACK1F, SERPINA3, CLMP, TFAP2B, USP20, CRYBG1, R3HCC1L, IL1R1, PNPLA3, MYH1, CLIC3,
MS4A6A, SACK1H, OSCAR, KRT32, ATG9B, XIRP2, CYSRT1, ZNF705A, JAG2, CAVIN3, CYP4F22, MYOZ3, KCNK9, SHISA2, KRT16, CYP2G1P, PLEK2, MT4, RYR1, TFAP2A, STAC3, CACNA1S, EPHB6, GGT6, MTMR11,
PRSS3, TCEAL7, HRNR, LDB3, ACTN2, GALNT15, RPL3L, ASPRV1, CCR2, MYBPH, SDR42E1, DKKL1, ALOXE3, ALOX12B, SCGB1A1, IGSF10, EPHA1, THEM5, WFDC5, CTSK, LMOD3, CAPN1, LGR5, CWC25, RHOV,
KLF4, TMEM52B, AMY2B, MYOM2, CLEC3B, F13A1, PHYHIPL, SGCG, TTC34, RIPK4, ABI3BP, TMPRSS11F, PROS1, ZNF474, TPM2, PYY, DNAI2, CFD, AADAC, PTCH2, ENO3, CCDC80, SLC36A3, COL3A1, SMOC2,
VAV3, ANKRD23, COL16A1, AGO4, YBX3, ZNF750, ZC3H11A, MFAP4, GADL1, PARD6G, SNAI2, SLC22A4, CTRB1, LDAF1, SCN4B, CEBPB, IGHMBP2, FGL2, ZFAND6, SULT2B1, PHKG1, KRTAP5-1, SPHK1, CELA2A, SLC35D2,
RTKN, KLK11, MSI1, IFNK, PDLIM5, IFI16, TIAM1, GLIPR1L2, OR8K3, SPHK2, FUT2, C20orf141, PLCH2, IDE, SOX9, NEK11, PRRX1, TMEM65, TACC2, SLIT3, APOL6, ECM1, ARL4A, TNFRSF19, RHBDD2,
BNC1, EFNB2, CD109, MYBPC1, HEPH, ANO5, CASZ1, TBX15, HDDC3, DKK2, PLA2G2E, IL36G, THBS2, PLEKHH3, LRP4, SP6, ACP3, HOXC13, FHL1, KLRK1, C1QTNF6, USP13, NRTN, SCIN, SMPX,
WFDC3, ITPKC, FGFBP1, TREX2, KLHL18, SPRR1B, ACOXL, CNFN, MEFV, CRYBG2, KLK6, PI16, ENDOU, GJB5, ELOVL3, CPA1, CALML3, MYOT, EREG, CCR5, MPZ, ITGB1BP2, GDPD3, KRT6B, DLX3,
KLHL31, RPTN, DEFB1, CAV3, ADIPOQ, CIDEC, CAVIN4, REG1A, TMPRSS4, LY6D, LSM11, SH3PXD2B, STS, P2RX2, NFIB, XIRP1, TMEM134, LMOD2, F2RL3, EFEMP1, RDH8, PHETA2, CACNB1, GDPD2, TTN,
NDRG3, IGFBP6, SOWAHC, SPPL3, UNC45B, PAPPA2, SPARC, ARHGEF5, ENTPD2, KCTD15, OR2H1, RAPGEFL1, SRL, CSRP3, SSH3, PDE4DIP, AEBP1, NOTCH1, ASPN, NHSL1, SHANK2, AANAT, RIPK1, TMEM63A, CTNNA1,
C3orf52, KBTBD13, ACAD9, C1QTNF9B, YOD1, LAMB3, LYZL1, RGS12, ARHGAP24, LGR6, ASCL2, DUSP23, ZNF202, TRIM44, ARG1, CEBPA, ETS2, ATP1B3, ABTB2, TMEM81

Low expression (358):
GIT2 HEPACAM BRICD5 RPS19BP1 GTSE1 SYT6 SLC39A4 CMC2 NUPR2 SSTR2 CATSPER2 ZNF319 BAALC PNMA8A SST ENC1 IMPDH1 DNAJC5B ZGPAT OR2V2 FBXO2 ZNF239 ELP5 GPATCH2L ELK1
NELL2 DMAP1 FANCM SHC3 KSR1 GASK1A NSMCE2 TRIM36 SLFNL1 WARS1 ALPI SLC27A5 R3HCC1 RCBTB1 NUP98 DLG4 ATP6V1C1 USP30 SLC52A1 SEC63 IRGQ OR51F2 PFDN2 GLP2R BRD2
EIF4EBP1 CMAS MRPS11 TAMM41 GNB1L SEPHS2 GPR12 DUS2 MNX1 GTF2IRD2 POLD2 MRPS33 PSMD9 CCDC142 UBFD1 NFU1 CNOT1 PCYOX1L GLYR1 UPK3BL1 DNAJC8 DIPK1B MATCAP2 APOF ALKBH1
CYP4F8 SLC71A1 APOLD1 RNF5 SDHAF4 CIAO3 RNF25 PTGES3 TRAPPC5 RIOK2 C9orf85 MCU OR13J1 ANP32A TTC4 HIF3A FAM181B SRC CFI ISYNA1 MED27 PLPBP RIC8B LYRM9 BCL2L10
RTL1 MRPL58 SLC24A4 NR1I2 CILP2 RNF214 EPHX4 CRACR2A EEF1AKMT2 ATP2B3 TRAPPC12 SAMD11 CH25H SLC49A4 H2AC1 DIO2 RNF34 PGF PATZ1 CTSG CFAP97 IGFN1 FGF6 NGRN RTL9
IMPA1 SLF1 NT5C1A C9orf78 THUMPD2 GCLM CILK1 PEX1 AMBRA1 FMR1NB ROPN1L UCN2 HINT1 LGI2 MYOG AP4M1 NTRK2 MRPL38 YAF2 UBLCP1 SAFB CHKA RIMS3 CDCA5 DNAJC7
MCTS1 SOX14 NSMCE3 ENKD1 HACL1 ARL2 CEP85 HAPLN3 DDX25 CCDC137 SLC35H1 ABCG4 COPS6 YARS1 JOSD1 C19orf67 ZFHX2 MRPS30 HMCES CHRNB3 ADAMTS4 GTF2B GATA2 ZNF22 EPAS1
POLR2C LAMTOR5 MATN4 RABIF PTH2 MAPK10 MRPL49 DPY30 DCBLD1 GGT1 TMEM60 SEMA3G TRMT1 RTCA ZNF707 SUZ12 MED31 SIRT3 ANKRD33 ADH1C NUP35 PFDN4 TMEM170A SLC6A7 LCA5L
OR1L6 IFT122 BEGAIN ADNP2 FOXI2 DYNLL2 PPP3CB MRPL10 SF3B5 WDR74 TDP2 CDA UTP15 BRS3 OR2K2 SRSF4 INO80E CLCN6 SLX9 GFI1B ATP6V1G2 DRD3 CROCC HPSE2 MYEF2
CLPP MRPL18 NDUFAF5 C4orf33 GALC GIP PKIG LAS1L ITIH2 XTBD1 ELMOD3 HPCAL4 PIGN GNAZ RUVBL1 SANBR MKS1 STAR BBS1 COG5 EIPR1 SPRED3 SNX17 CCDC51 NCKAP5L
MAEA MORN2 RBM18 NUDT15 TMEM222 MMP24 OSGIN1 SLC34A3 BTAF1 ADH5 MCOLN1 ZNF638 SLC13A2 NMBR ZNF467 POU4F3 FGF8 LRRN2 CFAP69 SPATC1L POLR2G SLC36A4 TBCC TRIM39 CABP2
ACTR6 SH2D5 C19orf81 WDR73 CEACAM16 SYT14 CDKN2A FADS6 NPAT PPP2R2D TACC1 MAT2B RNF114 COL10A1 FKBPL ETNK1 CDK6 ATG16L1 H1-1 TMEM163 LRFN3 ISLR2 CDC5L CLDN17 EEF1E1
NTNG2 OR4K15 LSMEM1 MRTO4 PAX4 PDPK1 LPCAT2 AK4 SIT1 COQ7 BORCS8 RAB26 ZSCAN21 GATB FGF11 CENPU NCMAP OR4D6 MRPL13 SLC18A3 DLX5 FOXJ2 SLC51A CDK5 GET3
EGF MPHOSPH9 DENND6B ANO7 PPM1L AURKC OR1I1 MED16 MAP1S CFAP36 MSI2 MMD2 TAF9B ABCC5 NUBP2 ZNF346 MRPL28 TOR3A VTI1A KLF1 PARVB DRC2 IFNGR2 MAP7D2 TRIM60
GLS2 STIMATE TMEM63C KCNK15 TMEM248 QDPR EIF1B ABCB6

Gene set: epidermis
The outer epithelial layer of the external integument of the animal body that is derived from the embryonic epiblast; specifically: the outer nonsensitive and nonvascular layer of the skin of a vertebrate that overlies the dermis. (BRENDA Tissue and Enzyme Source Ontology, BTO_0000404)
